LINC01478
Homo sapiens, Enrichr library lncHUB lncRNA Co-Expression

Set type: genes whose expression correlates most with the named gene across public RNA-seq samples
Resource: https://amp.pharm.mssm.edu/lnchub/

Genes (100):
ADGRG5, AGO4, AKNA, ANKRD44, ARL17A, ARL17B, ARRDC5, ATAD5, BCL11A, BPTF, BTBD18, CCDC200, CCDC88A, CCR2, CD300LB, CDH9, CEP152, CIITA, CLEC12A, CLEC4C, CNTRL, CRLF3, CYTH4, DCANP1, DDHD1,
DNTT, DOCK2, DOCK8, EBLN2, EVI2B, FCER1A, FLT3, FMNL1, FUT7, GABRR2, GAPT, HELZ, HSF5, HTR1F, IKZF1, IL3RA, IRF8, ITGA4, KANSL1, KCNA3, KMT2A, LRRC37A, LRRC37A2, MDM4, MIS18BP1,
MPEG1, MPHOSPH9, N4BP2, NCKAP1L, NIBAN3, NIN, NPIPB5, NPIPB9, NUTM2G, OGT, PAN3, PIK3CG, POU1F1, PRKCB, PTPRE, RGS18, RIPOR2, RSKR, RUNX1, RUNX2, S100PBP, S100Z, SAMHD1, SDK2, SELL,
SPDYE1, SPDYE16, SPDYE2, SPDYE21, SPDYE2B, SPDYE5, SPDYE6, SPDYE9, SUMO4, SYCP2L, TAS2R10, TASL, TCF4, TIFAB, TLR9, TNRC6B, TSSK4, TTC24, TUT4, USP15, WDFY2, WDFY4, ZEB2, ZMYM6, ZNF207
